Disease: distal arthrogryposis type 2B3
Species: Caenorhabditis elegans
Database: Alliance of Genome Resources disease annotations
Description: A distal arthrogryposis type 2B that has material basis in heterozygous mutation in the MYH3 gene on chromosome 17p13.1.
Identifier: DOID:0111602
Synonyms: DA2B3; distal arthrogryposis type 2B3 (Sheldon-Hall)
Parent terms: is a autosomal dominant disease; is a distal arthrogryposis type 2B
Evidence codes: IEA electronic annotation

Associated genes (5):
- myo-3 (Myosin-3): implicated via orthology, IEA based on MYH3 (Hsa), Mhc (Dme)
- myo-5 (MYOsin heavy chain structural genes): implicated via orthology, IEA based on MYH3 (Hsa), Mhc (Dme)
- unc-54 (Myosin-4): implicated via orthology, IEA based on MYH3 (Hsa), Mhc (Dme)
- myo-1 (Myosin-1): implicated via orthology, IEA based on MYH3 (Hsa), Mhc (Dme)
- myo-2 (Myosin-2): implicated via orthology, IEA based on MYH3 (Hsa), Mhc (Dme)
